# Lymphocyte, Undefined

Organism: Homo sapiens
Source: CellMarker 2.0
Tissue: Undefined
Condition: normal

Marker genes (10):
- CCR7 (C-C motif chemokine receptor 7): reported as CD197; experiment (PMID 25170899)
- CD3D (CD3 delta subunit of T-cell receptor complex): experiment (PMID 34587478)
- CD3E (CD3 epsilon subunit of T-cell receptor complex): experiment (PMID 34587478)
- CD45RA: review (PMID 34793975)
- CD45RB: review (PMID 34793975)
- GNLY (granulysin): experiment (PMID 34587478)
- IL18R1 (interleukin 18 receptor 1): experiment (PMID 11466339)
- IL33R (interleukin 33 receptor): reported as ST2L; experiment (PMID 11466339)
- MKI67 (marker of proliferation Ki-67): experiment (PMID 34587478)
- NKG7 (natural killer cell granule protein 7): experiment (PMID 34587478)

Cell Ontology: CL:0000542
Papers: Human IL-18 receptor and ST2L are stable and selective markers for the respective type 1 and type 2 circulating lymphocytes. Journal of immunology (Baltimore, Md. : 1950) 2001 (PMID 11466339) | Cell surface profiling using high-throughput flow cytometry: a platform for biomarker discovery and analysis of cellular heterogeneity. PloS one 2014 (PMID 25170899) | Single-cell analysis of COVID-19, sepsis, and HIV infection reveals hyperinflammatory and immunosuppressive signatures in monocytes. Cell reports 2021 (PMID 34587478) | Impacts and mechanisms of alternative mRNA splicing in cancer metabolism, immune response, and therapeutics. Molecular therapy : the journal of the American Society of Gene Therapy 2021 (PMID 34793975)
